Relations of Homo sapiens AFF4 in curated interaction databases, through Pathway Commons

AFF4 interacts with AFF1 (IntAct/BioGRID) [PMID 20153263, 21729782, 35831314]; AP2B1 (IntAct/BioGRID) [PMID 25416956]; APEX1 (BioGRID) [PMID 34079125]; AR (IntAct/BioGRID) [PMID 33640491]; ARL6IP4 (BioGRID) [PMID 35831314]; ARRB2 (IntAct/BioGRID) [PMID 28514442, 33961781]; BMI1 (IntAct) [PMID 34316702]; BTG3 (IntAct) [PMID 35914814]; CAMKV (IntAct/BioGRID) [PMID 28514442, 33961781]; CCDC8 (BioGRID) [PMID 31343991]; CCNT1 (IntAct/BioGRID/HPRD) [PMID 12065898, 20153263, 21729782, 26186194, 27684187, 28514442 and 1 more]; CCNT2 (IntAct/BioGRID) [PMID 21729782, 26186194, 28514442, 33961781]; CDK1 (BioGRID) [PMID 36736316]; CDK12 (BioGRID) [PMID 36736316]; CDK15 (IntAct/BioGRID) [PMID 23602568]; CDK5 (BioGRID) [PMID 36736316]; CDK9 (IntAct/BioGRID/HPRD) [PMID 12065898, 17643375, 20153263, 21729782, 21873227, 22483617 and 9 more]; CNOT1 (IntAct/BioGRID) [PMID 26496610]; COIL (BioGRID) [PMID 34079125]; CT45A5 (BioGRID) [PMID 33961781]; CTR9 (IntAct/BioGRID) [PMID 26496610]; DAXX (BioGRID) [PMID 33961781]; DDX23 (BioGRID) [PMID 34079125]; DENND2D (IntAct/BioGRID) [PMID 26186194, 28514442, 33961781]; DHX8 (BioGRID) [PMID 34079125].
AFF4 interacts with DMAP1 (BioGRID) [PMID 35831314]; EAF1 (IntAct/BioGRID) [PMID 21729782, 26186194, 28514442, 33961781, 35831314]; EAF2 (IntAct/BioGRID) [PMID 21729782, 26186194, 28514442, 33961781]; EDA (BioGRID) [PMID 26186194, 33961781]; ELL (IntAct/BioGRID) [PMID 21729782, 26186194, 28514442, 33961781, 35831314]; ELL2 (IntAct/BioGRID) [PMID 21729782, 22483617, 26186194, 26496610, 28514442, 32296183 and 1 more]; ELL3 (IntAct/BioGRID) [PMID 26186194, 28514442, 33961781]; ELOA (BioGRID) [PMID 33298525]; ELP2 (BioGRID) [PMID 35831314]; ELP4 (BioGRID) [PMID 35831314]; EPB41L1 (BioGRID) [PMID 33961781]; EPB41L3 (BioGRID) [PMID 33961781]; EPB41L5 (IntAct/BioGRID) [PMID 28514442]; ESF1 (BioGRID) [PMID 35831314]; ESR1 (IntAct/BioGRID) [PMID 31527615]; FAM133A (BioGRID) [PMID 33961781]; FAM9A (IntAct/BioGRID) [PMID 26186194, 28514442, 33961781]; FGF12 (BioGRID) [PMID 33961781]; FMR1 (IntAct) [PMID 31413325]; GOLGA2 (IntAct/BioGRID) [PMID 25416956]; GRK5 (BioGRID) [PMID 22952844]; GRK6 (BioGRID) [PMID 33961781]; H1-5 (IntAct/BioGRID) [PMID 30021884]; H2AZ1 (IntAct/BioGRID) [PMID 30021884]; H2BC9 (IntAct/BioGRID) [PMID 30021884].
AFF4 interacts with H3-3A (BioGRID) [PMID 36089195]; H3-3B (BioGRID) [PMID 36089195]; H3C1 (IntAct/BioGRID) [PMID 29568061, 36089195]; H3C10 (IntAct/BioGRID) [PMID 29568061, 36089195]; H3C11 (IntAct/BioGRID) [PMID 29568061, 36089195]; H3C12 (IntAct/BioGRID) [PMID 29568061, 36089195]; H3C2 (IntAct/BioGRID) [PMID 29568061, 36089195]; H3C3 (IntAct/BioGRID) [PMID 29568061, 36089195]; H3C4 (IntAct/BioGRID) [PMID 29568061, 36089195]; H3C6 (IntAct/BioGRID) [PMID 29568061, 36089195]; H3C7 (IntAct/BioGRID) [PMID 29568061, 36089195]; H3C8 (IntAct/BioGRID) [PMID 29568061, 36089195]; HECW2 (BioGRID) [PMID 24163370]; HEXIM1 (IntAct/BioGRID) [PMID 26186194, 28514442, 33961781]; HNRNPL (BioGRID) [PMID 28611215]; IFNLR1 (BioGRID) [PMID 36379255]; JMY (BioGRID) [PMID 33961781]; KIF14 (BioGRID) [PMID 31586073]; KIF23 (BioGRID) [PMID 31586073]; KMT2A (IntAct/BioGRID) [PMID 20153263, 22094252]; LRRK2 (IntAct/BioGRID) [PMID 29513927]; LRRTM4 (BioGRID) [PMID 33961781]; LYAR (BioGRID) [PMID 33961781]; MDK (IntAct/BioGRID) [PMID 28514442, 33961781]; MED10 (IntAct) [PMID 15175163].
AFF4 interacts with MED19 (IntAct/BioGRID) [PMID 15175163, 21729782]; MED26 (IntAct/BioGRID) [PMID 15175163, 21729782]; MLLT1 (BIND/IntAct/BioGRID/HPRD) [PMID 15856011, 20153263, 20431927, 21729782, 21873227, 25921070 and 3 more]; MLLT3 (IntAct/BioGRID) [PMID 20153263, 20431927, 20854876, 21729782, 21873227, 22094252 and 1 more]; MTUS2 (IntAct/BioGRID) [PMID 25416956]; MYC (BioGRID) [PMID 36424410]; NAA40 (BioGRID) [PMID 33916271]; NFKBIL1 (BioGRID) [PMID 33961781]; NIFK (BioGRID) [PMID 34079125]; NOLC1 (BioGRID) [PMID 35831314]; NOP56 (BioGRID) [PMID 34079125]; PAF1 (BioGRID) [PMID 35831314]; PARP1 (BioGRID) [PMID 34079125]; PBX2 (IntAct/BioGRID) [PMID 28514442, 33961781]; PES1 (IntAct/BioGRID) [PMID 28514442, 33961781]; PFN1 (BioGRID) [PMID 33596420]; PIP4K2A (IntAct/BioGRID) [PMID 28514442, 33961781]; PIP4K2C (BioGRID) [PMID 33961781]; PLCD3 (BioGRID) [PMID 33961781]; PLCD4 (BioGRID) [PMID 33961781]; POLR1G (BioGRID) [PMID 34079125]; PTTG1IP (BioGRID) [PMID 35831314]; RAF1 (BioGRID) [PMID 36244648]; RASA2 (BioGRID) [PMID 33961781]; RNF151 (BioGRID) [PMID 33961781].
AFF4 interacts with RSBN1 (IntAct/BioGRID) [PMID 28514442, 33961781]; RXRB (IntAct/BioGRID) [PMID 26496610]; SDCBP (IntAct) [PMID 26787460]; SIAH1 (IntAct/BioGRID/HPRD) [PMID 16189514, 25416956]; SLX4 (BioGRID) [PMID 37071664]; SMC5 (IntAct) [PMID 36373674]; SMOC1 (BioGRID) [PMID 33961781]; SP110 (BioGRID) [PMID 31753913]; SPP1 (BioGRID) [PMID 22779921]; SYT2 (BioGRID) [PMID 33961781]; TERF2IP (BioGRID) [PMID 34079125]; TNRC6A (BioGRID) [PMID 28813667]; TRAF2 (IntAct/BioGRID/HPRD) [PMID 16189514, 25416956]; TRIM24 (BioGRID) [PMID 31753913]; TRIM25 (BioGRID) [PMID 29117863]; UBE2O (BioGRID) [PMID 35831314]; UBR5 (BioGRID) [PMID 35831314]; USP7 (BioGRID) [PMID 27934968]; VIRMA (BioGRID) [PMID 29507755]; XRCC6 (BioGRID) [PMID 30585729]; ZNF330 (BioGRID) [PMID 34079125]; ZRANB1 (BioGRID) [PMID 35944360].
AFF4 is in a complex with AFF1 (CORUM) [PMID 20159561]; CCNT1 (CORUM) [PMID 20159561]; CCNT2 (CORUM) [PMID 20159561]; CDK9 (CORUM) [PMID 20159561]; EAF1 (CORUM) [PMID 20159561]; ELL (CORUM) [PMID 20159561]; ELL2 (CORUM) [PMID 20159561]; ELL3 (CORUM) [PMID 20159561]; MLLT1 (CORUM) [PMID 20159561]; MLLT3 (CORUM) [PMID 20159561].